Organism: Sus scrofa
Source: Gene Ontology annotations
Aspect: cellular component
Evidence codes: IEA electronic annotation

Genes annotated directly (1):
- PDIA3 (protein disulfide isomerase family A member 3): part of, IEA

GO term: Tapasin-ERp57 complex
Subunit of the MHC class I peptide loading complex (GO:0042824) (=PLC) involved in the assembly of the heavy-chain-beta2-microglobulin dimers of the MHC class I molecules that fold with eight to ten residue peptides in the endoplasmic reticulum. Required for the inhibition of the reduction of the disulfide bonds of the heavy chains and the assembly and stabilization of the PLC, suggesting it may play a structural rather than a catalytic role.
Identifier: GO:0061779
Parent terms: is a membrane protein complex; is a endoplasmic reticulum protein-containing complex; part of MHC class I peptide loading complex
